# 20220088-SuppTable1

Organism: Homo sapiens
Source: Harmonizome dataset GeneSigDB Published Gene Signatures
Set type: PubMedID
Association: gene-PubMedID associations by PubMedID of publication reporting gene signature
Measurement: association by data aggregation

Genes (1855):
SOWAHC, SLC7A8, BCAT1, DOT1L, TMEM62, H2AJ, PDZK1IP1, CD33, SERPINF2, TENM2, GAPDH, CTTNBP2, SSX2IP, GJB2, DAPK2, TRIM22, KLF8, EIF5B, RBP1, SCMH1, TRIQK, CLIP2, OR2A7, IFT57, MILR1,
ATP9A, OPTN, CMTM1, MTCL2, RAC2, ZNF777, DLGAP4, NCF1, EHD2, SESTD1, VCAM1, PTPRZ1, CAVIN1, KIF9, EBI3, HIPK3, TBC1D8, NECTIN1, NPEPL1, NIPA1, IFI6, WDR1, KDSR, CASS4, SEC61A2,
AHNAK, CD2, ZBED2, CEP70, THEMIS2, TYRP1, SNX24, NDFIP2, SVIL, ATP2B1, DMKN, GSTA3, AFF3, PLTP, TANC1, DPP4, STOM, ARHGAP23, ANK3, KLHDC10, SERPINA1, HOOK1, MEX3D, ZNF256, FBXL16,
TUFT1, TRIM16L, ARL11, MARS2, NLRP3, RPL28, MIR99AHG, NECTIN4, SLC27A3, EPS8L2, RPS27, IL22RA2, PDIA3, IRF9, CDC42, RDH13, ATF6, ELOVL4, DLG2, DDHD2, ACSL1, RNF141, NUP155, PELI2, KRT16,
FLG2, AGGF1, TNFSF10, GPC6, CPAP, GCH1, KIAA1958, TBX3, VSIG10, CLIC4, ATF3, EPS8, JUN, BICD2, LRP4, ABCB10, A2ML1, NME1-NME2, IFNGR2, GUCY1A1, AK4, TRAM1, ITPK1, VWCE, RAB38,
RFFL, COX11, ZNF770, ACADM, ZNF12, KRT23, LGALS1, HEBP2, NPTX2, ERBB2, NIN, MIR221, CLDN4, TGM3, REEP3, RILPL2, CDH1, ACTN4, NEFM, RAB27B, GPC1, ITM2C, IQSEC2, PROCR, CDKN2A,
FHL2, RHOV, LACC1, TCEAL3, SRSF7, SATL1, NCOA2, GBA3, SLC2A1, TTC39B, STRN, ZNF542P, THRB, CD44, SLC19A2, NEO1, SFT2D1, PPARGC1A, LY6D, TPRG1L, NR3C1, HCFC2, DAAM1, PTK6, ANKRD35,
COPG2, USP1, RHOT1, GPR18, TMCC1, MARCHF3, RNF41, BCL11A, GPR87, ZNF395, CXXC5, C22orf39, LRPAP1, ZHX1, FAM241A, ZNF439, NAV2, EPB41L4B, NDRG1, BNIPL, TACC2, DOCK9, FBXO4, NIBAN1, PPP1R3E,
SERPINB5, LOXL3, ENDOU, LLGL2, TLR4, RAB3D, RAB2A, LTB4R, LPP, ATP2A3, SAT1, SAMSN1, CD300LF, GPR84, CKMT1A, NRARP, LRIG3, KLK11, ROGDI, OSBPL6, SETD6, PMEPA1, MPV17L, ATL3, KCTD1,
TEAD1, CDR2, ADH6, TFAP2A, LGR4, EDN3, KIF13A, SEPTIN8, TP63, PPL, ELOVL7, FAT1, RPS15A, NUDT14, AQP3, PLCG1, TKT, SPART, PI3, SLC44A2, CNPPD1, ZNF343, PEBP1, CYB5R3, SLAMF7,
PPM1L, SUN1, TMEM184B, EPHX3, TSEN54, DHDDS, ARL5A, KLK7, NDEL1, NOTCH3, PPP1R13L, SLC5A6, CRTC3, PTX3, GPR160, KRT9, RAB33B, RICTOR, GAN, CELF2, DUOX1, QPRT, STX4, ENAH, PPFIBP1,
EEA1, MAP3K6, ITGB7, PALS2, ANKRD50, ITGAV, ATL2, AP1AR, CDKN1C, CARD19, CALML5, FOXQ1, LCP2, ADGRE2, FCER1G, IRAK2, PHGDH, SH3KBP1, PSAT1, TSPAN6, ZBTB41, LILRA1, ITGB1BP2, CSTB, MSMO1,
AKAP5, CNTNAP3B, TIAM1, WSB2, ARHGEF5, ZFYVE9, FKBP1B, GSDME, CNOT2, EMP1, TMEM40, TMPRSS11D, PNP, FZD5, UBE2I, KANK1, RAB3GAP1, AKR1C3, NMT2, LYPD3, C1orf198, HAL, LAT2, ANKRD10, ARHGEF37,
CMPK1, DYNC2I1, SWAP70, SLC25A14, TJP1, MIB1, ANKRD27, KIF27, MIF4GD, VPS26B, FAIM, PRMT2, VANGL1, DDR1, ZNF414, TCIRG1, MYH14, PVT1, ERRFI1, PCBD2, GLI4, RIPOR2, MORC2, BIN2, MNDA,
STAT1, UNC5B, LILRA2, SPP1, SLC39A8, LIMCH1, TSPAN5, BST2, PADI2, ZNF347, GBP6, AUTS2, SLC22A23, RSPH3, MRTFB, EXPH5, FLT3, MTARC2, KRT5, ATP6V1B2, ZFHX3, SAMHD1, SFMBT2, CMTM2, RHOH,
ARHGEF4, TMEM41A, MAP4, KCTD15, DLG3, CALM2, CYB561, SACK1D, RALGAPB, LORICRIN, CROT, SLITRK6, CIAPIN1, BMERB1, B3GALNT2, KMT5B, PKM, LDHB, MEX3B, KIF15, CCR1, S100A9, MEIS1, VKORC1L1, JADE3,
GPRIN3, TNFRSF10B, ZBTB7C, RAD50, GABBR1, SLC39A7, FOLR1, TMEM43, CERS3, DGKG, ESRP1, SASH1, ESRRG, DAPL1, TMEM273, ERAP1, BPIFC, MIR1182, SNX25, DOK4, NMNAT3, RFTN1, MAL2, AR, GAB1,
CDC42BPG, LCLAT1, NFX1, HOXA7, TMSB15B, UNG, HLF, PLA1A, RUSC1, ICA1L, SQOR, IQSEC1, HSDL2, IDE, TBC1D20, FUT1, ID4, ZNF443, PRSS3, PAM, SYDE2, MTMR12, NKIRAS1, CHD6, PTPRE,
VPS18, PIAS2, OR2A9P, CCDC25, PGRMC2, ZYX, ARF6, KRT8, PRSS23, NCKAP1, MAGT1, KCNJ15, WBP4, POMP, ENTPD1, HGSNAT, AAGAB, ZBTB8A, FGFR2, ERCC1, RPS6KA1, CLCA4, UBN2, DTWD2, FLNB,
PARVA, ANKRD49, IL13RA1, ATG2B, EPPK1, HIP1R, SNRNP200, DLEU7-AS1, SDC4, BLNK, LRRC1, MALL, LGALS7B, EML1, SFN, NFAT5, HOXB2, COL8A2, ZNF626, EPAS1, TEX30, KIF13B, RAB11FIP4, BAIAP2, YPEL4,
SMAD2, KAZN, SLC41A2, RNH1, TEX11, CKAP4, ALOX12B, ARHGEF26, PTP4A2, ZEB2, DENND6A, CAMSAP2, YIPF6, GHRLOS, PDCD4, HES1, CCDC69, KCTD11, KRT31, USP43, FABP5P11, TRPC6, ADI1, PPP2R3A, INTS4,
JPT2, DSC3, SLC16A14, CLYBL, VSNL1, SMURF2, PLA2G3, ETNK1, ANXA9, LIX1L, LY9, B3GNT1, CD36, CLIP4, TNFRSF19, MAML2, TCF7L2, KPNA1, CHD1, PAQR8, TM4SF1, TP53AIP1, TPPP, MAP3K1, ABHD5,
CAPNS2, PTCH1, CALD1, FEM1B, DPEP2, NT5C1B-RDH14, TMEM45B, ISOC1, AAMDC, S100A2, DSG1, FRMD6, RDX, RXRB, LINC01547, PDGFC, ARHGAP24, ARHGAP5, DTNA, GABPB2, ABCA12, SLC7A5, LILRB2, HIF1A, TTPAL,
SDC2, FZD6, PIP4P2, SRR, ZNF250, SYNE2, TFE3, PFN2, LTB4R2, ELF2, ICAM1, NAA30, ANKRD46, LGALS3, BRAP, IL10RB, PLXDC2, SLC49A4, ALDH3A2, ITGB2, CRACDL, RIMKLB, NUAK2, DPYSL2, SMAD5-AS1,
CKLF-CMTM1, SMYD3, HTRA2, GGH, SPOPL, NAPSB, FAM89B, ADAMDEC1, MEF2A, TCF12, ERMP1, CYP2C18, ST18, RRAS2, PROM2, YES1, ITGAX, SCNN1A, ERLIN1, VPS13D, SYNPO, PREX1, SULT1E1, TRAF3IP3, C2orf76,
SCCPDH, IVL, SETD3, SGMS1, PGAP1, HSP90AB1, DENND5B, CTSW, SEPHS1, ADNP, ZBTB7B, PDPK1, SHTN1, PERP, CDC14B, RRAGD, KCNQ1, COL6A1, HERC5, TUFM, ACSF2, ITM2B, BCL11B, RAI1, CLECL1,
STAMBP, PRKCA, MTHFD1L, GM2A, GSPT1, ZNF711, MYEF2, TNNT1, DGKH, PHYHIP, CYTH3, FBXW2, TRIP6, SPIRE1, USP11, PRKAR1B, ZNRF1, SUSD4, CACNB3, CRNDE, CEBPA, PFKP, LPAR3, SKI, LAMB1,
GFOD1, SLC30A1, ZNF91, STON2, HDAC9, TBL1X, VPS36, TTLL12, CDC42SE2, KCND3, SERPINB7, CLIC2, EPS15, SFRP1, GPR171, OGT, PELI3, CYBRD1, C1QC, LSG1, CASP14, AK3, HMGCR, TRAK1, KRT80,
PHC3, LIN37, ST6GALNAC2, PPM1H, JPT1, TCHH, TINCR, WNT5A, IQGAP2, EHD1, PCMT1, PJVK, DEFB1, ZNF398, FOXN3, IDO2, DENND11, CEP350, ANP32A, C1ORF134, ZNF557, MFSD6, COL21A1, DCT, ZYG11B,
DSTN, SHE, CDCA7L, ARHGAP4, EFNB2, RAPGEF4, ALCAM, SELENOI, GPSM2, CCAR2, ARID1B, HNRNPUL2, SNX7, ABHD2, TMEM232, INPP4B, NMU, FZD10, SOCS3, CHL1, TNFRSF9, KLF13, RNF43, CLTB, RNF152,
SOBP, OCRL, KRT15, FERMT1, LAMB2, SLAIN2, PANK1, ISYNA1, HMGCS1, AGFG1, MMP9, POGLUT2, ITPR1, CCND2, EXOC3-AS1, PBK, YBX3, TMEM154, ATXN1, RPS6KL1, MTERF2, MXD1, FZD4, PTGES, RBP7,
GPATCH2L, CELSR1, ATP8B4, MANSC1, MRTFA, PGM2L1, ZBTB20, ACACB, SCN5A, PPP3CB, MYLIP, TSHZ2, DDX59, SEMA3F, RASD1, COLGALT2, PITPNM3, NCKAP5, CASP6, VCL, MAPK13, ADGRG6, MCUR1, GSTA4, PCP4L1,
RFC5, CYP2R1, UPF3A, TEX2, LILRB1, RRM1, LRATD1, RIPK4, C5orf58, JAG1, MLANA, IGSF3, HACD2, MYADM, COMMD2, PPP6C, PABPC1L, ZNF710, CD226, GFPT1, SCLT1, VNN1, ANGPT1, CYB5B, NEDD9,
EFNB3, CTDSPL, SLK, CYP20A1, N4BP2L1, PDS5A, PTPDC1, WASF2, APCDD1, AIDA, MID2, MPP7, PPIC, RORA, LMO7, NUDT19, AOPEP, MTSS1, TESPA1, OSBPL1A, MTFR1, MIA3, PBRM1, MYB, RAB11A,
TMEM156, CTSC, PDE4DIP, SPRY4, RNF130, ADGRL1, ABI2, CERT1, ZNF507, RNF24, TRIO, ITGA4, FBXO3, PDZD8, SIRPB1, MPZL1, HOMER2, STAP2, CHMP4C, ATP13A4, KATNBL1, TUBB2A, NRCAM, TMBIM1, TPM2,
CCL22, FARP2, PDE7A, EHD4, STOX2, ME1, RAPGEF5, PLA2G7, EPCAM, ZC3H12D, ZNF641, PSTPIP1, ITGAM, USP18, MTURN, KIT, CCSER2, CD1D, AP1M2, PRDX2, TAF9B, CDKN2AIP, S100A7, MXRA5, BCL2L1,
ABCC3, ZC3H12C, ATOSA, FAM174A, LPGAT1, S100A16, POU2F3, COQ8A, CTNNA1, DLAT, LRRC8E, KHNYN, BTN2A2, NDC80, SRPK1, RAB10, SPINK2, CENPA, PXYLP1, TMEM18, AFG3L2, ACP5, KLHL18, PINK1, SNAI2,
TNFRSF25, SSBP2, SC5D, C2CD2, NEK10, RBM17, KLF3, H2AX, SPTSSA, PITX2, PTPRF, PHACTR4, IKZF2, BRMS1L, ARPIN, RNF213, ENDOD1, PHYH, MICALL1, ADCK2, FAM177A1, ZNF717, ZNF264, CLEC2D, CARD18,
RAB28, ENO2, QTGAL, LRATD2, CHST2, TUBB2B, DST, BLOC1S5, EFNA4, EPB41, SEPTIN10, FYRD1, PRPF38B, SLC12A7, GATA3, TPBG, BLMH, TCP11L2, PLSCR1, ATP8B1, CLCA2, LY6G6C, CEP43, CWC27, SLFN12,
IRS1, RBMS2, KRT13, PDGFA, NCKIPSD, KRT6B, ATP6V0A1, FGFBP1, GKAP1, TTC22, EXOC3, GJB3, TOPBP1, NEBL, CXADR, ANKRD55, CA2, IMMP1L, ARG1, TGFB1, RASGRF1, USP27X, KYAT3, HACD3, TUBA4A,
SH3GLB1, GASK1B, GAREM1, GPX3, WLS, APOL4, COL13A1, TOLLIP, TMEM245, SRSF8, SKAP1, GRM7, MAP3K2, ZNF703, KLHDC8B, DENND3, SLC5A3, CDCP1, SEC62, AMMECR1, UGCG, EPHA1, CYP3A5, PHACTR1, IRF6,
MPRIP, LAYN, TCEA3, ITGB5, ZNF662, OMA1, CYRIA, RRN3, MAF, PLD3, MEGF9, KCNN4, TNFRSF10D, PAQR7, TCF3, EFNA1, TIFAB, RCBTB2, WIPF3, WFDC5, CREB1, PIP4K2A, KEAP1, LARP1B, CCDC186,
CNIH3, DPP6, SCPEP1, CA12, ZFHX2, FAM131B, CDSN, DHRS11, SELENOP, BAG1, TMEM79, PI4K2B, KRT10, FNDC4, FYN, FOXO1, GRHL1, ALDH3B2, RAD1, PGAP4, MIR21, SORL1, OLFM2, PTGER3, KIAA1143,
PDLIM1, PCGF5, AKR1B10, MYLK, AXL, IL17RA, PAK6, SPINK5, BUB3, GATB, TRIM29, HOXB7, NSD1, EGLN1, E2F2, SERBP1, MBNL1, NSD3, INTS5, SPRR2A, PRR15, PARD3, F2RL1, BCAP29, POLD3,
TTC28, AADACL2, MAST4, RAD51, IL20RB, CD24P4, APOBEC2, DPF3, NEK6, ITGA6, AK1, ANAPC5, C6orf132, FAM201A, KIAA1217, CLPB, WIPF2, DYNC2H1, MINK1, MIR24-1, UGT1A6, CD5L, CYTH4, NEURL1B, SLC6A8,
MAN2A2, ARAP3, RHBDL2, PPM1A, ZMAT3, AADAC, ABCD3, PLAAT4, MAGI1, PAWR, NFYB, PALMD, JUP, OASL, SEPTIN10P1, ENPP1, TNFRSF10C, MIF, AP3S2, MMP28, ZNF93, TLCD3A, PPP1R14C, PGPEP1, TFCP2L1,
AASS, INPP5A, CAMSAP1, MAOA, JAG2, CD72, EFS, CREG1, QTMAN, ISL1, ZDHHC2, GNG12, AFF1, LSM5, EMC1, ZXDB, FLT1, MAB21L4, SMARCA4, IBA57, BSPRY, AMOTL1, ERC1, PBX1, TMTC3,
CMSS1, BAG5, DNMBP, MGAT5, CAV1, YIF1B, ZSWIM7, SRD5A1, RPL18A, WWC3, SIGLEC5, DGCR2, CCDC50, ZNF750, GCSAM, DHX32, TYRO3, SH3D19, CFAP20DC, KRT78, DCAF7, SPSB1, LRRC25, CDH20, FOXK1,
FCAR, GLTP, DEXI, CHAD, KIFC2, SMAD3, EPHB4, ZFP28, RNASET2, MMP1, SAR1B, GPC4, GNAL, PHF10, CASZ1, TRIB2, TGFBR3, ALDH2, WDR47, PACSIN3, PRKRA, TBC1D16, LYPD6B, RAPGEFL1, PXDC1,
GOSR2, EPHB6, APOA2, PCNX2, RGS16, CAMK1D, CDC50A, CBR3, PITPNA, AKAP1, HR, FER, RDH12, C19orf33, MARCKS, ZNF148, SLC29A1, CA13, ZNF544, CNOT6, PANK3, RAB3IP, NFIX, CLDND1, KRT14,
PLBD1, TRIM7, OVOL2, GOLGA4, TIMP2, RLIG1, KCNH7, HOPX, NUPR1, UGT1A1, CYBB, AHCYL1, DTX3, NFIC, FZD7, PRKCH, NFIA, PNPLA3, SOX7, SNRNP35, ARHGEF2, TMEM117, SRGN, S1PR5, TNFAIP1,
FGFR3, FXYD3, GRHL2, IFT20, COL5A3, RNF187, RAB25, ESRP2, AHNAK2, LDLRAP1, PTPN7, RASAL2, ZSCAN18, SSBP3, BANP, HMGB3, RILPL1, WNT10B, HYCC2, MPZL2, ST3GAL6, TWF1, FMNL2, TFAP2C, PIK3R2,
LDLRAD4, DSC1, PIGX, UTP15, OSBPL3, ATP6V1C2, MEF2C, MORC4, PECAM1, KRT77, C1orf116, CHMP3, MB, SPAG16, PM20D2, RIPK2, ESYT2, EPM2A, SNURF, REC8, DCPH1, GRHL3, FAM114A1, TJP2, PRRG4,
TUSC1, ZNF33B, SSPN, RIMS3, FAM167A, KRTDAP, SNAPC5, JHY, TMEM45A, TRIM6, PKP1, ATMIN, STK38, SPRR1B, DHRS13, NFIB, CDC50B, IRF8, CCL27, CNN3, CBY1, CAV2, AJUBA, AHRR, HIVEP2,
CYP4F22, HNRNPA2B1, MFAP3L, CWH43, SLC20A1, EIF4G3, DYNC1LI2, NUAK1, CTSA, SIGLEC7, DHRS9, ZNF568, ASAP1, PIGZ, ZNF677, RCSD1, EMB, ATL1, WWC1, SOX4, OCLN, SACK1C, PRELID1, RAB40B, KLRK1,
SH2D4A, KCNE3, SACK1B, ERBB3, INAVA, COPRS, SERPINB4, FAM43A, PLXNA1, GGTA1P, CDCA7, DNAH14, PRKCB, SLC40A1, AREG, RASSF9, TPP2, SMAD1, SHMT1, DPP8, BAX, SOS1, CRTAP, NDE1, ORMDL3,
MIR568, APOBEC3G, KCNQ1OT1, EMP2, RPRML, MMGT1, GJB5, CDHR1, VDR, CARM1, PLEKHA6, LANCL1, FOXN1, VENTX, PABIR1, DCBLD2, GRAMD2A, ROBO1, F12, BIVM, MGST3, PRKCD, KATNAL1, GPX2, STMN1,
GNG11, DACT3, PLAAT3, RSRC1, ZBP1, RPP25, SLC44A1, TRIM24, REEP5, FLG, SPTBN1, KIAA1671, SLC4A8, VANGL2, WDR59, SNCAIP, C1orf115, BTG1, GLCE, RBM8A, SERPINB2, ANXA8, TENT5B, NCK2, CEP112,
BHLHE41, TIMP1, PARVB, SCN9A, PNLIPRP3, F11R, CASK, SSH1, PARD6G, PAIP2B, WDR81, HTR7, DGKQ, BCRP2, ITGA2B, NENF, CFAP263, CPNE3, PATJ, PLEKHG1, MAP2, STARD9, THBD, GPR135, SLC16A3,
KIAA1549L, TOP3A, LRIG1, EFNA5, CALML3, ICMT, SERPINB13, GHRL, UBE3C, ZFYVE26, USP49, RNU1-1, CD47, TBCCD1, CHD7, ARPC3, FAABTP, TCF19, TPRG1, CLCN5, ZNF25, ANPEP, DNASE1L3, KLC3, SPRED1,
PLAGL1, CDYL, SLC39A2, VAV3, TTC23, METTL8, INSR, SEMA6D, GLUL, PCYOX1, LATS2, LIN52, HCAR3, NIPAL4, SH3BP5, EPHA4, FOXC1, OR52K3P, SIGLEC1, ZNF202, SPECC1, ISG15, RALGAPA1, KLHL7, PPM1N,
OTUD4, TSPAN4, NEK1, IFITM1, NDN, CELSR2, P2RY14, CFLAR, NDRG4, FAM149A, PLXNA3, UPP1, ACVR1B, IVNS1ABP, MYH11, TMEM131, ALDH4A1, C2orf68, ANXA1, ZFYVE21, SNAPC4, SH3PXD2A, ANKH, ADAM9, PIK3AP1,
ZNF367, IGFBP3, IFITM2, PTGS1, SIGLEC11, TYSND1, ZBTB44, SH3BGRL3, UBAC1, IRX3, OGA, EFHD2, ITFG1, CD53, ADGRF4, ZNF618, GSTO1, SIDT2, ADAM8, MCC, P2RY1, QSER1, GID8, MAB21L3, ASAP3,
POF1B, TMEM8B, ABTB3, RPA1, ADTRP, SERINC4, GRTP1, LGALS12, DAG1, WDR5, ZNF567, ANOS1, DEPTOR, CD14, INPP5F, SERPINB3, NR4A1, HDAC4, KREMEN1, SPAG6, MTCL1, GTF2IRD1, CDC42EP3, BMP7, PPIA,
TLR2, APLP2, BDH1, SNX29, TMEM106C, CDS1, IGF1R, SLC16A10, RHCG, FHIP1A, PPP4R3B, DUT, KLF7, SEMA3D, OVOL1, DUSP4, AGA, C3AR1, KCNAB2, ZIM2, NIPAL1, SFTPD, GPRASP2, RBSN, SMIM14,
RALGPS2, GPR157, ZNF786, AKTIP, SGPP2, NOD2, FABP7, SOX21-AS1, PCCA, SEMA3C, CNKSR3, EPHX2, RPS6KA2, MYO6, IRAK3, PTBP2, RNASE4, FAAH2, TLCD1, SDR16C5, TCAF1, NBL1, HFE, DLG5, RAPH1,
STRBP, ENO3, P2RY2, GRAMD1C, SLC27A2, ETV5, PALLD, PBX3, TMEM97, MSTO1, NOVA1, GJA1, RAB11FIP3, EGLN3, SESN3, KAT2B, MUC15, CBFB, AKR1C2, AP5M1, S100A8, GPD1L, TEF, ACBD5, SPRR2B,
ZNF362, EVA1C, H19, RFLNB, GNB5, GGA2, EPB41L4A, PRKCI, KCTD3, SLPI, SLC24A3, CD163L1, GCNT1, P3H2, HSPB1, WASF3, ZNF185, TMEM237, PAPSS1, ACOT11, SH2B3, CXCL14, WEE1, IL20RA, JAK3,
STC2, USP53, CDAN1, IFITM3, FCGR1A, GPR155, AHR, SERPINB12, ZNF483, KLK9, LPCAT2, RND3, MYBL1, AP1S2, SP6, LILRA4, RCAN3, GPNMB, ZNF345, EHF, GPATCH2, LYSMD3, DKK3, RHOB, DEGS1,
ABCC4, CDH3, DCN, KRT4, TBCA, KRT6A, SPRR1A, POU2F2, KRT2, ASRGL1, BICDL1, RETSAT, ELOVL6, LRCH3, DHX29, DENND2C, EGFR, EEF2K, SLC39A13, LIMA1, HOXB6, PPP4R1, H2AZ2, GNAO1, USP6NL,
LIN7C, FAM110C, VMP1, SBSN, MARVELD2, IPMK, LPAR5, ADK, RTKN, MERTK, FNBP1L, APP, NLRP4, CYP4B1, MIR1229, CSTA, QARS, ZEB1, MVB12A, LATS1, BNC2, KLK13, SLC18A2, KLK10, CEACAM6,
GADD45A, SLC12A8, DMXL1, CACHD1, L3MBTL4, GUCY1B1, RPS27L, ARHGAP32, NDFIP1, MLXIP, OBSL1, TASOR2, SIK3, MDM2, PLD1, SLC43A3, XG, APOL6, LILRA6, GJB6, SLC48A1, CEACAM21, SLC6A9, NEDD4L, COCH,
S100A14, CUL5, ZFAND3, CKLF, SERTAD4, GSKIP, NRP1, LRRCC1, SNORD116-21, PINX1, PBLD, RUNX1T1, COBLL1, PPP2R2C, ANXA3, BICD1, UBA7, HARS2, DNAJC16, USP4, CHST11, SDC1, OAS2, SCEL, MAP9,
SH3BP4, BBOX1, FGR, FAM120C, GSDMC, KRT1, ANKRD11, FEZ2, PTPN3, CACNA2D4, CSRP2, TUBB6, NEDD1, MYO5B, CYB561D1, MAN1A2, PUM1, SH3RF2, ZFP64, ABLIM1, KLF5, CLDN1, SACK1H, ZBTB4, GALNT3,
PGAP2, OXCT1, CRABP2, PAFAH1B1, DSG3

Study: PMID:20220088
Link: http://genesigdb.org/genesigdb/signaturedetail.jsp?signatureId=20220088-SuppTable1
